Relations of Homo sapiens FBP1 in curated interaction databases, through Pathway Commons

FBP1 interacts with ABCF1 (BioGRID) [PMID 32041737]; ACSL3 (BioGRID) [PMID 32041737]; ACTB (BioGRID) [PMID 32041737]; ACTC1 (BioGRID) [PMID 32041737]; ACTN1 (HPRD) [PMID 12507293]; ACTN3 (IntAct) [PMID 12507293]; ACTR1A (BioGRID) [PMID 33961781]; ACTR3 (BioGRID) [PMID 32041737]; AGR2 (BioGRID) [PMID 30575818]; AHCY (BioGRID) [PMID 32041737]; ALB (BioGRID) [PMID 32041737]; ANKHD1 (BioGRID) [PMID 32041737]; AP2B1 (BioGRID) [PMID 32041737]; APC (IntAct/BioGRID) [PMID 24412244]; ARF4 (BioGRID) [PMID 32041737]; ARF5 (BioGRID) [PMID 32041737]; ARPC4 (BioGRID) [PMID 32041737]; ASCC2 (IntAct/BioGRID/HPRD) [PMID 16169070]; ASL (BioGRID) [PMID 21988832]; ATF1 (BioGRID) [PMID 32041737]; ATP1A1 (BioGRID) [PMID 32041737]; ATP5F1A (BioGRID) [PMID 32041737, 35831314]; ATP5F1B (BioGRID) [PMID 32041737]; ATP5MF (IntAct/BioGRID/HPRD) [PMID 16169070]; AXIN2 (IntAct/BioGRID) [PMID 24412244].
FBP1 interacts with BAAT (IntAct) [PMID 31515488]; BCL10 (IntAct/BioGRID) [PMID 24412244]; BCL2L1 (IntAct/BioGRID) [PMID 21900206]; BCLAF1 (BioGRID) [PMID 32041737]; BIN1 (IntAct/BioGRID/HPRD) [PMID 16275660]; BMPR1A (IntAct/BioGRID) [PMID 24412244]; BMS1 (BioGRID) [PMID 32041737]; BRAF (IntAct/BioGRID) [PMID 24412244]; BUB1 (IntAct/BioGRID) [PMID 24412244]; C1QBP (BioGRID) [PMID 32041737]; CALM1 (BioGRID) [PMID 32041737]; CALM2 (BioGRID) [PMID 32041737]; CALM3 (BioGRID) [PMID 32041737]; CAPRIN1 (BioGRID) [PMID 32041737]; CAPZA2 (BioGRID) [PMID 33961781]; CAPZB (BioGRID) [PMID 32041737]; CCDC68 (IntAct/BioGRID) [PMID 26186194, 28514442, 33961781]; CDC5L (BioGRID) [PMID 32041737]; CIRBP (BioGRID) [PMID 32041737]; CNBP (BioGRID) [PMID 32041737]; COPA (BioGRID) [PMID 32041737]; CPT1A (BioGRID) [PMID 32041737]; CROT (IntAct/BioGRID) [PMID 28514442]; CSGALNACT1 (BioGRID) [PMID 33961781]; CSNK1E (IntAct/BioGRID) [PMID 21900206].
FBP1 interacts with CTBP2 (BioGRID) [PMID 30585266]; CTNNA1 (IntAct/BioGRID) [PMID 24412244]; CUL4B (BioGRID) [PMID 30945288]; CYC1 (BioGRID) [PMID 32041737]; DBN1 (BioGRID) [PMID 32041737]; DCC (IntAct/BioGRID) [PMID 24412244]; DDX1 (BioGRID) [PMID 32041737]; DDX17 (BioGRID) [PMID 32041737]; DDX3X (BioGRID) [PMID 32041737]; DDX5 (BioGRID) [PMID 32041737]; DECR1 (BioGRID) [PMID 32041737]; DHRS4 (BioGRID) [PMID 32041737]; DHX15 (BioGRID) [PMID 32041737]; DHX9 (BioGRID) [PMID 32041737]; DIDO1 (BioGRID) [PMID 33961781]; DNAJC21 (BioGRID) [PMID 32041737]; DNMT1 (BioGRID) [PMID 34854226]; DYNC1I1 (IntAct/BioGRID) [PMID 21900206]; EEF1A1 (BioGRID) [PMID 32041737]; EEF2 (BioGRID) [PMID 32041737]; EIF3B (BioGRID) [PMID 32041737]; EIF4B (BioGRID) [PMID 32041737]; EIF4G1 (BioGRID) [PMID 32041737]; EIF5A2 (BioGRID) [PMID 32041737]; EIF5B (BioGRID) [PMID 32041737].
FBP1 interacts with ENO1 (BioGRID) [PMID 32041737]; EPAS1 (IntAct/DIP) [PMID 25043030]; EPRS1 (BioGRID) [PMID 32041737]; ERBB2 (IntAct/BioGRID) [PMID 24412244]; ERH (BioGRID) [PMID 32041737]; EWSR1 (BioGRID) [PMID 32041737]; EZH2 (BioGRID) [PMID 31948940]; FAM120A (BioGRID) [PMID 32041737]; FBP2 (IntAct/BioGRID) [PMID 25416956, 25910212, 26186194, 28514442, 31515488, 32041737 and 3 more]; FBXW7 (IntAct/BioGRID) [PMID 24412244, 34298040]; FECH (BioGRID) [PMID 32041737]; FLCN (IntAct/BioGRID) [PMID 24412244]; FLG2 (BioGRID) [PMID 32041737]; FLII (BioGRID) [PMID 32041737]; FLNA (BioGRID) [PMID 32041737]; FUS (BioGRID) [PMID 32041737]; FXR2 (IntAct/BioGRID/HPRD) [PMID 16189514, 31515488]; G3BP1 (BioGRID) [PMID 32041737]; GIGYF2 (BioGRID) [PMID 32041737]; GIMAP2 (IntAct/BioGRID) [PMID 28514442]; GPC6 (HPRD) [PMID 16189514]; GTF2I (BioGRID) [PMID 32041737]; H1-6 (BioGRID) [PMID 32041737]; H2AC12 (BioGRID) [PMID 32041737]; H2BC12 (BioGRID) [PMID 32041737].
FBP1 interacts with H4C1 (BioGRID) [PMID 32041737]; H4C11 (BioGRID) [PMID 32041737]; H4C12 (BioGRID) [PMID 32041737]; H4C13 (BioGRID) [PMID 32041737]; H4C14 (BioGRID) [PMID 32041737]; H4C15 (BioGRID) [PMID 32041737]; H4C16 (BioGRID) [PMID 32041737]; H4C2 (BioGRID) [PMID 32041737]; H4C3 (BioGRID) [PMID 32041737]; H4C4 (BioGRID) [PMID 32041737]; H4C5 (BioGRID) [PMID 32041737]; H4C6 (BioGRID) [PMID 32041737]; H4C8 (BioGRID) [PMID 32041737]; H4C9 (BioGRID) [PMID 32041737]; HADHA (BioGRID) [PMID 32041737]; HADHB (BioGRID) [PMID 32041737]; HDAC6 (IntAct/BioGRID) [PMID 21900206]; HELZ2 (BioGRID) [PMID 32041737]; HERC5 (BioGRID) [PMID 32041737]; HIF1A (IntAct/DIP) [PMID 25043030]; HKDC1 (BioGRID) [PMID 32041737]; HMGA1 (BioGRID) [PMID 32041737]; HNRNPA0 (BioGRID) [PMID 32041737]; HNRNPA1 (BioGRID) [PMID 32041737]; HNRNPA2B1 (BioGRID) [PMID 32041737].
FBP1 interacts with HNRNPA3 (BioGRID) [PMID 32041737]; HNRNPD (BioGRID) [PMID 32041737]; HNRNPF (BioGRID) [PMID 32041737]; HNRNPH1 (BioGRID) [PMID 32041737]; HNRNPK (BioGRID) [PMID 32041737]; HNRNPL (BioGRID) [PMID 32041737]; HNRNPM (BioGRID) [PMID 32041737]; HNRNPU (BioGRID) [PMID 32041737]; HNRNPUL1 (BioGRID) [PMID 32041737]; HRNR (BioGRID) [PMID 32041737]; HSP90AB1 (BioGRID) [PMID 32041737]; HSPA1A (BioGRID) [PMID 32041737]; HSPA1B (BioGRID) [PMID 32041737]; HSPA5 (BioGRID) [PMID 32041737]; HSPA7 (BioGRID) [PMID 32041737]; HSPA8 (IntAct/BioGRID/HPRD) [PMID 16169070, 32041737]; HSPA9 (BioGRID) [PMID 32041737]; HSPD1 (BioGRID) [PMID 32041737]; HSPH1 (BioGRID) [PMID 32041737]; HTT (IntAct) [PMID 32814053]; IFI16 (BioGRID) [PMID 32041737]; ILDR1 (BioGRID) [PMID 33961781]; ILF2 (BioGRID) [PMID 32041737]; ILF3 (BioGRID) [PMID 32041737]; INAVA (BioGRID) [PMID 32041737].
FBP1 interacts with IQGAP1 (BioGRID) [PMID 32041737, 34854226]; ISG15 (BioGRID) [PMID 32041737]; KARS1 (BioGRID) [PMID 32041737]; KCNAB2 (BioGRID) [PMID 32041737]; KCTD17 (BioGRID) [PMID 32041737]; KCTD2 (BioGRID) [PMID 32041737]; KCTD5 (BioGRID) [PMID 32041737]; KHDRBS1 (BioGRID) [PMID 32041737]; KIAA1549 (BioGRID) [PMID 24412244]; KIF11 (BioGRID) [PMID 32041737]; KLRC2 (IntAct/BioGRID) [PMID 21988832]; KRT1 (BioGRID) [PMID 32041737]; KRT10 (BioGRID) [PMID 32041737]; KRT14 (BioGRID) [PMID 32041737]; KRT16 (BioGRID) [PMID 32041737]; KRT17 (BioGRID) [PMID 32041737]; KRT18 (BioGRID) [PMID 32041737]; KRT2 (BioGRID) [PMID 32041737]; KRT5 (BioGRID) [PMID 32041737]; KRT6A (BioGRID) [PMID 32041737]; KRT72 (BioGRID) [PMID 32041737]; KRT9 (BioGRID) [PMID 32041737]; LIMA1 (BioGRID) [PMID 32041737]; LMNA (BioGRID) [PMID 32041737]; LMO7 (BioGRID) [PMID 32041737].
FBP1 interacts with LNX1 (IntAct/BioGRID/HPRD) [PMID 16189514]; LRPPRC (BioGRID) [PMID 32041737]; LSM14A (BioGRID) [PMID 32041737]; LSM4 (BioGRID) [PMID 32041737]; LUC7L2 (BioGRID) [PMID 32041737]; LUC7L3 (BioGRID) [PMID 32041737]; MAGED2 (BioGRID) [PMID 32041737]; MATR3 (BioGRID) [PMID 32041737]; MCM3 (BioGRID) [PMID 32041737]; MED24 (BioGRID) [PMID 33961781]; MLH3 (IntAct/BioGRID) [PMID 24412244]; MOGS (BioGRID) [PMID 32041737]; MSH2 (IntAct/BioGRID) [PMID 24412244]; MVP (BioGRID) [PMID 32041737]; MYH10 (BioGRID) [PMID 32041737]; MYH14 (BioGRID) [PMID 32041737]; MYH9 (BioGRID) [PMID 32041737]; MYL12A (BioGRID) [PMID 32041737]; MYL6 (BioGRID) [PMID 32041737]; MYO1B (BioGRID) [PMID 32041737]; MYO1C (BioGRID) [PMID 32041737]; MYO1E (BioGRID) [PMID 32041737]; MYO6 (BioGRID) [PMID 32041737]; NCL (BioGRID) [PMID 32041737]; NDUFS1 (BioGRID) [PMID 32041737].
FBP1 interacts with NFKB1 (BioGRID) [PMID 32041737]; NFKB2 (BioGRID) [PMID 32041737]; NFKBIA (BioGRID) [PMID 32041737]; NME1 (BioGRID) [PMID 32041737]; NME4 (BioGRID) [PMID 32041737]; NOTCH1 (BioGRID) [PMID 32041737]; NPM1 (BioGRID) [PMID 32041737]; NSUN2 (BioGRID) [PMID 32041737]; OAS3 (BioGRID) [PMID 32041737]; OTUD4 (BioGRID) [PMID 32041737]; PABPC1 (BioGRID) [PMID 32041737]; PABPC4 (BioGRID) [PMID 32041737]; PARP1 (BioGRID) [PMID 32041737]; PCNX4 (IntAct/BioGRID/HPRD) [PMID 16189514]; PGAM5 (BioGRID) [PMID 32041737]; PHB2 (BioGRID) [PMID 32041737]; PIM2 (BioGRID) [PMID 32754266]; PLCD3 (BioGRID) [PMID 32041737]; PLEKHA6 (BioGRID) [PMID 32041737]; PLG (BioGRID) [PMID 32041737]; POT1 (IntAct/BioGRID) [PMID 21044950]; PPIA (BioGRID) [PMID 32041737]; PPP1R12A (BioGRID) [PMID 32041737]; PRDX6 (BioGRID) [PMID 32041737]; PRG2 (BioGRID) [PMID 32041737].
FBP1 interacts with PRKDC (BioGRID) [PMID 32041737]; PRKN (BioGRID) [PMID 21209200]; PRMT5 (BioGRID) [PMID 32041737]; PRRC2B (BioGRID) [PMID 32041737]; PSIP1 (BioGRID) [PMID 32041737]; PTGR1 (BioGRID) [PMID 32041737]; PTK2 (IntAct/BioGRID) [PMID 21900206]; PTPRJ (IntAct/BioGRID) [PMID 24412244]; PTPRO (BioGRID) [PMID 32041737]; QPCTL (BioGRID) [PMID 32041737]; RACK1 (BioGRID) [PMID 32041737]; RARA (BioGRID) [PMID 32041737]; RB1 (IntAct/BioGRID) [PMID 24412244]; RBM10 (BioGRID) [PMID 32041737]; RBM39 (BioGRID) [PMID 32041737]; RBMXL1 (BioGRID) [PMID 32041737]; RELA (BioGRID) [PMID 32041737, 32754266]; RNF183 (IntAct/BioGRID) [PMID 16189514]; RPA1 (BioGRID) [PMID 32041737]; RPA2 (BioGRID) [PMID 32041737]; RPA3 (BioGRID) [PMID 32041737]; RPL10A (BioGRID) [PMID 32041737]; RPL11 (BioGRID) [PMID 32041737]; RPL12 (BioGRID) [PMID 32041737]; RPL13 (BioGRID) [PMID 32041737].
FBP1 interacts with RPL14 (BioGRID) [PMID 32041737]; RPL17 (BioGRID) [PMID 32041737]; RPL18A (BioGRID) [PMID 32041737]; RPL19 (BioGRID) [PMID 32041737]; RPL21 (BioGRID) [PMID 32041737]; RPL22 (BioGRID) [PMID 32041737]; RPL23 (BioGRID) [PMID 32041737]; RPL23A (BioGRID) [PMID 32041737]; RPL24 (BioGRID) [PMID 32041737]; RPL26 (BioGRID) [PMID 32041737]; RPL27 (BioGRID) [PMID 32041737]; RPL27A (BioGRID) [PMID 32041737]; RPL28 (BioGRID) [PMID 32041737]; RPL29 (BioGRID) [PMID 32041737]; RPL3 (BioGRID) [PMID 32041737]; RPL30 (BioGRID) [PMID 32041737]; RPL31 (BioGRID) [PMID 32041737]; RPL32 (BioGRID) [PMID 32041737]; RPL34 (BioGRID) [PMID 32041737]; RPL35 (BioGRID) [PMID 32041737]; RPL35A (BioGRID) [PMID 32041737]; RPL36 (BioGRID) [PMID 32041737]; RPL36A (BioGRID) [PMID 32041737]; RPL37A (BioGRID) [PMID 32041737]; RPL38 (BioGRID) [PMID 32041737].
FBP1 interacts with RPL4 (BioGRID) [PMID 32041737]; RPL6 (BioGRID) [PMID 32041737]; RPL7 (BioGRID) [PMID 32041737]; RPL7A (BioGRID) [PMID 32041737]; RPL8 (BioGRID) [PMID 32041737]; RPLP0 (BioGRID) [PMID 32041737]; RPLP1 (BioGRID) [PMID 32041737]; RPLP2 (BioGRID) [PMID 32041737]; RPN1 (BioGRID) [PMID 32041737]; RPS10 (BioGRID) [PMID 32041737]; RPS11 (BioGRID) [PMID 32041737]; RPS12 (BioGRID) [PMID 32041737]; RPS13 (BioGRID) [PMID 32041737]; RPS14 (BioGRID) [PMID 32041737]; RPS15 (BioGRID) [PMID 32041737]; RPS15A (BioGRID) [PMID 32041737]; RPS16 (BioGRID) [PMID 32041737]; RPS18 (BioGRID) [PMID 32041737]; RPS19 (BioGRID) [PMID 32041737]; RPS2 (BioGRID) [PMID 32041737]; RPS20 (BioGRID) [PMID 32041737]; RPS23 (BioGRID) [PMID 32041737]; RPS26 (BioGRID) [PMID 32041737]; RPS3 (BioGRID) [PMID 32041737]; RPS3A (BioGRID) [PMID 32041737].
FBP1 interacts with RPS4X (BioGRID) [PMID 32041737]; RPS5 (BioGRID) [PMID 32041737]; RPS6 (BioGRID) [PMID 32041737]; RPS8 (BioGRID) [PMID 32041737]; RPS9 (BioGRID) [PMID 32041737]; RRBP1 (BioGRID) [PMID 32041737]; SAFB (BioGRID) [PMID 32041737]; SAMD7 (IntAct/BioGRID) [PMID 28514442]; SERBP1 (BioGRID) [PMID 32041737]; SF1 (BioGRID) [PMID 32041737]; SF3B2 (BioGRID) [PMID 32041737]; SFPQ (BioGRID) [PMID 32041737]; SLAMF8 (IntAct/BioGRID) [PMID 28514442]; SLC25A1 (BioGRID) [PMID 32041737]; SLC25A24 (BioGRID) [PMID 32041737]; SLC25A5 (BioGRID) [PMID 32041737]; SLC25A6 (BioGRID) [PMID 32041737]; SLC3A2 (BioGRID) [PMID 32041737]; SLIRP (BioGRID) [PMID 32041737]; SMARCA2 (BioGRID) [PMID 32041737]; SMCHD1 (BioGRID) [PMID 32041737]; SNRNP200 (BioGRID) [PMID 32041737]; SNRPB2 (BioGRID) [PMID 32041737]; SNRPD3 (BioGRID) [PMID 32041737]; SPECC1L (BioGRID) [PMID 32041737].
FBP1 interacts with SRRT (BioGRID) [PMID 32041737]; SRSF1 (BioGRID) [PMID 32041737]; SRSF6 (BioGRID) [PMID 32041737]; SRSF7 (BioGRID) [PMID 32041737]; SSBP1 (BioGRID) [PMID 32041737]; ST6GALNAC5 (IntAct/BioGRID) [PMID 26186194, 28514442, 33961781]; STK11 (IntAct/BioGRID) [PMID 24412244]; STOM (BioGRID) [PMID 32041737]; SUB1 (BioGRID) [PMID 32041737]; SYNCRIP (BioGRID) [PMID 32041737]; TERF1 (IntAct/BioGRID) [PMID 21044950]; TEX101 (IntAct/BioGRID) [PMID 30097533]; THRAP3 (BioGRID) [PMID 32041737]; TIGD7 (IntAct/BioGRID) [PMID 28514442]; TLR2 (IntAct/BioGRID) [PMID 24412244]; TMPO (BioGRID) [PMID 32041737]; TOP1 (BioGRID) [PMID 32041737]; TOP2A (BioGRID) [PMID 32041737]; TPM3 (BioGRID) [PMID 32041737]; TRIM21 (BioGRID) [PMID 32041737]; TRIM28 (BioGRID) [PMID 28394358, 30201002, 34854226]; TRIM47 (BioGRID) [PMID 33529753]; TRMT10C (BioGRID) [PMID 32041737]; TUBA1C (BioGRID) [PMID 32041737]; TUBB (BioGRID) [PMID 32041737].
FBP1 interacts with TUFM (BioGRID) [PMID 32041737]; TXN (BioGRID) [PMID 32041737]; TXNDC12 (BioGRID) [PMID 32041737]; U2AF1 (BioGRID) [PMID 32041737]; U2SURP (BioGRID) [PMID 32041737]; UBAP2L (BioGRID) [PMID 32041737]; UBC (BioGRID) [PMID 32041737]; UQCRC2 (BioGRID) [PMID 32041737]; UQCRQ (BioGRID) [PMID 32041737]; USP7 (BioGRID) [PMID 34854226]; WDR77 (BioGRID) [PMID 32041737]; XPO1 (BioGRID) [PMID 32041737]; XRCC5 (BioGRID) [PMID 32041737]; XRCC6 (BioGRID) [PMID 32041737]; YBX1 (BioGRID) [PMID 32041737]; YWHAQ (BioGRID) [PMID 32041737]; ZC3HAV1 (BioGRID) [PMID 32041737]; ZNF598 (BioGRID) [PMID 32041737].